Organism: Xenopus tropicalis
Source: Xenbase phenotype annotations

Genes whose perturbation gives this phenotype (5):
- slc35d1 (solute carrier family 35 member D1): morpholino injection PMID:26100918
- tbx2 (T-box 2): morpholino injection PMID:17112317
- fzd7 (frizzled class receptor 7): morpholino injection PMID:17112317
- rbl2 (retinoblastoma-like 2): morpholino injection PMID:17112317
- ubtd2 (ubiquitin domain containing 2): morpholino injection PMID:17112317

Phenotype: abnormal whole organism morphology
Any unspecified morphological anomaly of the whole organism, such as, for example, abnormal shape or colour.
Identifier: XPO:0102178
Synonyms: abnormal morphology of whole organism
